thick skin
Mus musculus (genes given as human orthologs), Harmonizome dataset MPO Gene-Phenotype Associations

greater thickness of the outer protective layer of the body (Mammalian Phenotype Ontology, MP_0001200)

Link: http://www.informatics.jax.org/searches/Phat.cgi?id=MP:0001200
Set type: phenotype
Association: gene-phenotype associations from phenotyping studies of knockout mice
Measurement: association by various assays depending on phenotype

Genes (22):
AHR, CHUK, COL1A1, CST6, CTSV, DSG4, ERCC2, ERRFI1, FBN1, HR, HTT, JDP2, KRT16, KRT9, LDLR, NFKBIZ, NTF4, RAG1, RELB, RIPK4, SLC27A4, UROS
